AL162497.1
Homo sapiens, miEAA, NPInter mature

microRNAs (3):
hsa-miR-5688, hsa-miR-190a-5p, hsa-miR-495-3p
